Organism: Canis lupus familiaris
Source: Gene Ontology annotations
Aspect: biological process
Evidence codes: IBA biological aspect of ancestor; IEA electronic annotation; ISS sequence or structural similarity

Genes annotated directly (3):
- ADCY5 (adenylate cyclase 5): involved in, IEA; ISS
- CCKBR (cholecystokinin B receptor): involved in, ISS; IEA
- GHRL (ghrelin and obestatin prepropeptide): involved in, ISS

Genes annotated directly: involved in, IEA (29):
GPR25, BDKRB1, CACNA1A, SPPL3, AGTR2, PTGER2, F2RL1, CXCR4, RXFP3, GPER1, LOC106559928, CD36, F2R, GALR2, CXCL13, CMKLR2, TACR1, PTGDR2, HMGB1, KNG1, LOC111093726, BDKRB2, TRPV4, PTGFR, HRH4,
CXCL17, CCR9, PTGER4, A0A8I3PE90

Genes annotated directly: involved in, IBA; IEA (39):
CCR10, CCR7, CALCR, C5AR2, PTGIR, PTGDR, CMKLR1, TBXA2R, CX3CR1, CXCR2, CD52, TAC4, CXCR6, CCR2, ADRA1A, ACKR4, PTGER3, CCRL2, FFAR4, CCR6, FPR2, GPR33, ADRA1B, LTB4R, C5AR1,
XCR1, A0A8I3SA57, ADRA1D, FFAR1, C3AR1, CCR5, CXCR5, CXCR3, CCR4, TAC1, CCR1, PTGER1, CCR3, AGTR1

Genes annotated directly: involved in, IBA (5):
- ACKR3 (atypical chemokine receptor 3)
- AVPR1A (arginine vasopressin receptor 1A)
- AVPR1B (arginine vasopressin receptor 1B)
- AVPR2 (arginine vasopressin receptor 2)
- OXTR (oxytocin receptor)

Further genes annotated to more specific terms (5):
RYR2, CAV1, CACNA1I, PLCZ1, P2RX4

GO term: positive regulation of cytosolic calcium ion concentration
Any process that increases the concentration of calcium ions in the cytosol.
Identifier: GO:0007204
Synonyms: cytosolic calcium ion concentration elevation; elevation of calcium ion concentration in cytosol; elevation of cytosolic calcium ion concentration
Parent terms: is a regulation of biological quality
Child terms with annotated genes: positive regulation of calcium ion transport into cytosol (2); calcium ion transport into cytosol (2); positive regulation of cytosolic calcium ion concentration involved in egg activation (1)
